resistance to chemicals: increased (trisodium vanadate)
Saccharomyces cerevisiae S288C, Saccharomyces Genome Database phenotype annotations

Parent terms: is a resistance to chemicals: increased

Genes whose perturbation gives this phenotype (12):
- ANP1 (Anp1p): unspecified, classical genetics PMID:2014241
- MNN10 (alpha-1,6-mannosyltransferase): unspecified, classical genetics PMID:2014241
- MNN9 (mannosyltransferase complex subunit MNN9): unspecified, classical genetics PMID:2014241
- MRX7 (Mrx7p): null, large-scale survey PMID:10407277
- PPN2 (putative serine/threonine-protein phosphatase): null, large-scale survey PMID:10407277
- RPB9 (DNA-directed RNA polymerase II core subunit RPB9): null, classical genetics PMID:12395202
- RTT106 (Rtt106p): null, large-scale survey PMID:10407277
- SPF1 (ion-transporting P-type ATPase SPF1): null, classical genetics PMID:10361284
- STT3 (dolichyl-diphosphooligosaccharide--protein glycosyltransferase subunit STT3): reduction of function, classical genetics PMID:7590309
- VAN1 (Van1p): unspecified, classical genetics PMID:2014241; null, classical genetics PMID:2137555
- VRG4 (GDP-mannose transporter): unspecified, classical genetics PMID:2137555
- YND1 (apyrase): null, classical genetics PMID:10409709
